Organism: Homo sapiens
Source: DGIdb

Targets (6):
- VDR (vitamin D receptor): DTC
- DDC (dopa decarboxylase): inhibitor; ChEMBL, GuideToPharmacology, TTD
- CBS (cystathionine beta-synthase): inhibitor; GuideToPharmacology
- CBX1 (chromobox 1): DTC
- RGS4 (regulator of G protein signaling 4): DTC
- EHMT2 (euchromatic histone lysine methyltransferase 2): DTC

Compound: BENSERAZIDE
